# Klf3 (Kruppel-like transcription factor 3 (basic)) (part 1 of 4)

Organism: Mus musculus
Source: UniBind robust binding sites
Method: ChIP-seq peaks with a well-placed motif match, within 1000 bases of a transcription start site; from most of the collection's experiments

Genes with a site, most supported first (11241):
Eloc, D030040B21Rik, Dst, Hibch, Trak2, Fzd7, Hdac4, D2hgdh, Srgap2, Fam72a, Swt1, Trmt1l, Gm7626, Mgst3, Sdccag8, Cep170, Ahctf1, ENSMUSG00000073486, D730003I15Rik, Katna1, Shprh, Cited2, Rwdd1, ENSMUSG00000046463, Fyn,
Gtf3c6, ENSMUSG00000065870, Snord3a, Afg1l, Serinc1, Micu1, ENSMUSG00000091184, Psap, ENSMUSG00000112619, Zfp365, Cabin1, Smarcb1, Prmt2, Pttg1ip, Trappc10, Madcam1, Csnk1g2, Btbd2, Dohh, Ckap4, Polr3b, ENSMUSG00000097309, Tmpo, Fgd6, Vezt,
Gm49628, Tbc1d15, Xpot, Tsfm, Zc3h10, Dgka, Ccm2, Gm24000, B3gnt2, Mat2b, Mrnip, Hnrnph1, Hint1, Tom1l2, Drc3, Usp22, Prpsap2, Pmp22, Tmem220, Eif4a1, Chrnb1, Ube2g1, Mnt, Trp53i13, Eral1,
Nek8, Tlcd1, Lyrm9, Utp6, Slc35b1, Gm29477, Cbx1, B230217C12Rik, Rpl19, Pgap3, Plekhh3, Rdm1, ENSMUSG00000065767, Faap100, Alyref, Anapc11, Aspscr1, Ogfod3, Hexd, Tbcd, Gm36495, Klf11, Pnpla8, Gm47096, 3110039M20Rik,
Scfd1, Ift43, Hsp90aa1, Rala, ENSMUSG00000113528, BC005537, Tubb2a, Rnf44, Rfesd, Hmgcr, Ankra2, Utp15, Spata13, Kctd9, Cdca2, ENSMUSG00000114621, Gtf2f2, Elf1, Sugt1, Oxr1, Ccn3, ENSMUSG00000116289, Plec, Myh9, Foxred2,
Gm36738, Triobp, Pick1, Gm49486, Atf4, Tob2, Gm49476, Poldip3, Rnu12, Pacsin2, Dennd6b, C230037L18Rik, Cpne8, Tuba1a, Gm49450, Krt80, Spryd3, Cbx5, Hnrnpa1, Coro7, Bfar, Pphln1-ps1, Smpd4, Eif2b5, Tnk2,
Lmln, Hspbap1, Cox17, ENSMUSG00000095464, Cblb, Urb1, Eva1c, Itsn1, Cryzl1, Lnpep, Abca3, Abca17, Hagh, Fahd1, Uqcc4, Ergic1, Crebrf, Gm20468, Pim1, Gm26885, Ndufv3, Hsp90ab1, Pex6, Plin3, Uhrf1,
Ptprs, Fer, A930002H24Rik, Arhgap28, Rasgrp3, ENSMUSG00000117393, ENSMUSG00000117414, Zfp438, Slc39a6, Epb41l4a, Prelid2, Tnfaip8, Srfbp1, Mbd2, Cxxc1, Timm21, Fbxo15, Ndufv1, Rce1, LOC132660285, Cfl1, Tmem179b, Lrrn4cl, Ubxn1, Tkfc,
Fam111a, Plgrkt, Myof, Loxl4, Bloc1s2, Wbp1l, Dusp5, Gm50394, Vim, Uap1l1, Ncs1, Ass1, Lrsam1, Rpl12, Ralgps1, Psmd5, Rpl35, Nfe2l2, E030042O20Rik, Dusp19, Katnbl1, Ciao1, Tmem127, Adra1d, Trib3,
Bcl2l1, Dlgap4, 4930405A21Rik, Src, Serinc3, 0610039K10Rik, Slc35h1, Ncoa3, Gm11464, Pfdn4, Gm16796, Rbm38, Mynn, Tm4sf1, Fnip2, 4930589L23Rik, Lmna, Pmvk, Gm43554, Txnip, ENSMUSG00000087610, Prkab2, Nras, Mov10, Sars1,
Clcc1, Stxbp3, Rwdd3, C230031I18Rik, Adh5, Kyat3, Znhit6, 2410004B18Rik, Gng5, Ufl1, Rnf20, Plin2, Cdkn2a, Czib, Cpt2, ENSMUSG00000098491, Ebna1bp2, Cfap57, Pabpc4, ENSMUSG00000077323, Gm28872, Stx12, Gm13033, Pigv, Nadk,
Zfp512, ENSMUSG00000106950, Pisd, Slbp, ENSMUSG00000106834, Sh3bp2, Ncapg, 1600023N17Rik, Tbc1d19, Btbd8, Mtf2, Golga3, ENSMUSG00000086247, Fbxw8, Vps29, Rad9b, Kntc1, Rsrc2, Abcb9, Ogfod2, ENSMUSG00000085433, Chchd2l2, Vkorc1l1, Limk1, Por,
Rasa4, Gnb2, Epo, ENSMUSG00000090873, Zscan21, Cops6, Fam20c, Foxk1, Radil, Fscn1, Pdap1, Bud31, Rpl21, Gm43921, Rncr4, Nup205, Stmp1, Capg, Retsat, Elmod3, Mrpl19, Exoc6b, Tprkb, Nat8f1, 4930553P18Rik,
Abtb1, Gm15612, Bhlhe40, 0610040F04Rik, Sec13, Gm44148, Emp1, Slc1a5, Ech1, Usf2, ENSMUSG00000097750, Scaf1, Pih1d1, Aldh16a1, Clpb, Inppl1, ENSMUSG00000053081, Usp31, Pgghg, LTO1, Bc1, Gm10060, 2610005L07Rik, Tti2, Snord13,
Mfap3l, ENSMUSG00000109930, Palld, Tmem192, Gm45242, Zfp866, Jund, Mpv17l2, Bst2, Ier2, Hook2, ENSMUSG00000093005, Psmb10, Vps4a, Gm16208, Nqo1, Vat1l, Fbxo31, Spata2l, Spire2, Tcf25, Zfp560, ENSMUSG00000110910, S1pr2, Fdx2,
Gm49373, Zbtb44, Msantd2, Ubash3b, Ddx10, Gm33180, Parp6, Rab11a, Usp3, Mindy2, Nedd4, Lrrc1, ENSMUSG00000099094, Plscr1, Gm47416, Parp3, Rrp9, Dcaf1, Rbm15b, Inka1, Rhoa, Tcta, Gpx1, Lamb2, Setd2,
Ccdc12, 1110059G10Rik, Kif15, Lars2, Pdzd11, Kif4, Ercc6l, Cldn34c1, Nxt2, Mrpl15, Mybl1, Vcpip1, Gm39590, Arfgef1, Ncoa2, Lactb2, Rpl7, Ube2w, Gm38342, Mir206, Lincmd1, Efhc1, ENSMUSG00000102766, Mir30a, Ogfrl1,
Lmbrd1, Phf3, Prim2, 1700001G17Rik, Rab23, Zfp451, Bend6, Imp4, Vma22, Gm38049, Hs6st1, Arid5a, Lman2l, Cnnm4, Cnnm3, Ankrd39, Actr1b, Tmem131, Inpp4a, ENSMUSG00000102231, Unc50, Coa5, Tsga10, Gm26805, Lipt1,
Eif5b, Txndc9, Rev1, Rpl31, Cnot11, Rnf149, Map4k4, Il1r1, Il1rl1, Slc67a2, Wdr75, Cavin2, Nabp1, Myo1b, Stat1, Gls, Nemp2, Asnsd1, Gm28551, Asdurf, Stk17b, Pgap1, Coq10b, ENSMUSG00000103030, Hspd1,
Hspe1, Mob4, Mars2, Satb2, 1700066M21Rik, 4930558J18Rik, Maip1, Tyw5, Kctd18, Sgo2a, Ppil3, Nif3l1, Orc2, Gm15834, Stradb, Tmem237, ENSMUSG00000097573, Als2, Bmpr2, Nbeal1, Cyp20a1, Abi2, Raph1, Nrp2, Creb1,
Ccnyl1, 2810408I11Rik, Fzd5, Plekhm3, Idh1, Pikfyve, Bard1, Atic, Fn1, Apol7d, Gm28818, ENSMUSG00000093956, ENSMUSG00000093843, Smarcal1, Arpc2, Aamp, Pnkd, Gm29358, Tmbim1, Ctdsp1, Cnot9, Usp37, Zfp142, Bcs1l, Rnf25,
Stk36, Cdk5r2, Cnppd1, Retreg2, Zfand2b, Abcb6, Ankzf1, Atg9a, Dnajb2, Dnpep, Chpf, Tmem198, Stk11ip, Slc4a3, Wdfy1, ENSMUSG00000104497, Cul3, ENSMUSG00000087008, Irs1, Agfg1, ENSMUSG00000093782, Trip12, Fbxo36, Cab39, B3gnt7,
Gm28626, Nucleolin, ENSMUSG00000073627, Eif4e2, Gigyf2, Dgkd, Hjurp, Arl4c, 1700067G17Rik, Cops8, Lrrfip1, Ube2f, Per2, Gm19085, Ift54, Asb1, Ndufa10, Gpc1, Mir149, ENSMUSG00000101995, Dusp28, Pask, Ppp1r7, Hdlbp, Septin2,
Sept2, Farp2, Bok, Thap4, Atg4b, Ing5, Gin1, Ppip5k2, Relch, Pign, Zcchc2, Gm7160, Kdsr, Vps4b, Dsel, Clasp1, Rnu4atac, ENSMUSG00000107722, Ralb, Epb41l5, Ptpn4, En1, Ccdc93, Actr3, Slc35f5,
Mgat5, Ccnt2, 2900009J06Rik, Rab3gap1, Mcm6, Dars1, Mapkapk2, Rassf5, Slc41a1, Nucks1, Elk4, Cdk18, Gm29629, Nuak2, Tmcc2, Dstyk, Ppp1r15b, Gm26616, Btg2, Tmem183a, Cyb5r1, Klhl12, Gm37935, Rabif, Kdm5b,
Ppp1r12b, Lgr6, Arl8a, Shisa4, Nav1, Csrp1, Phlda3, Camsap2, Ddx59, 9230116N13Rik, ENSMUSG00000097113, Gm28501, Zbtb41, Uchl5, Ro60, Gm29170, Ptgs2os2, Tpr, Odr4, Ivns1abp, ENSMUSG00000100954, 1700025G04Rik, Smg7, Lamc1, Rgs16,
Gm29282, Tor1aip2, Soat1, Abl2, Fam20b, Mrps14, Rabgap1l, Rc3h1, Zbtb37, Gas5, Gm26224, Cenpl, Dars2, Klhl20, Suco, Pigc, Gm38304, Dnm3, ENSMUSG00000066752, Vamp4, Prrx1, Gorab, Kifap3, Mettl18, Firrm,
Sft2d2, Tiprl, Mpc2, Dcaf6, Mpzl1, Pou2f1, Gm26665, Tada1, Pogk, Uck2, ENSMUSG00000102909, Aldh9a1, Nuf2, Hsd17b7, 3110045C21Rik, Uap1, Gm37748, Uhmk1, 4930500M09Rik, Gm6345, Mpz, Sdhc, Ndufs2, B4galt3, Ppox,
Ufc1, Dedd, Usf1, F11r, Pex19, Pea15a, Igsf9, Tagln2, Fh1, Opn3, Chml, Adss2, Cox20, ENSMUSG00000086350, Hnrnpu, Smyd3, Tfb2m, Cnst, Cdc42bpa, Acbd3, H3f3a, H3f3aos, Sde2, Tmem63a, Nvl,
Cnih4, Degs1, Trp53bp2, ENSMUSG00000073482, ENSMUSG00000102234, Capn2, Gm37542, Aida, Brox, Mia3, Dusp10, 1700056E22Rik, Hlx, Mtarc2, Iars2, Gm37785, Cenpf, Ptpn14, Smyd2, Rps6kc1, Flvcr1, ENSMUSG00000097845, Atf3, Nenf, Pacc1,
Ints7, Dtl, Lpgat1, Nek2, Gm38037, Slc30a1, 1700034H15Rik, Gm10516, Gm37055, Sertad4, Utp25, Gm38036, Cd34, A330023F24Rik, Gm16897, Cr1l, Plekhg1, Mthfd1l, Akap12, Zbtb2, Fbxo5, Mtrf1l, Cnksr3, Ulbp1, Lrp11,
Pcmt1, Nup43, Lats1, Ginm1, B430219N15Rik, Stxbp5, ENSMUSG00000112146, Fbxo30, ENSMUSG00000097007, Stx11, Plagl1, Ltv1, Heca, Abracl, Reps1, Ccdc28a, ENSMUSG00000096977, Arfgef3, Gm32926, Tnfaip3, Ifngr1, Bclaf1, ENSMUSG00000069713, Ahi1, Sgk1,
Gm26581, ENSMUSG00000097352, Tbpl1, LOC139637970, Rps12, Gm23130, Stx7, Med23, Epb41l2, Gm9767, Tmem200a, L3mbtl3, Arhgap18, Cenpw, Trmt11, Hint3, Hey2, Zup1, Calhm5, Dse, Tspyl1, Nt5dc1, ENSMUSG00000097742, Traf3ip2os1, Mfsd4b3-ps,
Slc16a10, Amd1, Cdk19, ENSMUSG00000038491, Fig4, Ak9, Zbtb24, Cd164, Cep57l1, Sesn1, Armc2, 1700016J18Rik, Foxo3, Snx3, Ostm1, Pdss2, Mtres1, Atg5, Prep, Hace1, Ascc3, Dcbld1, Gopc, Gm47580, Nus1,
Mcm9, Tbc1d32, Gja1, Gcc2, Lims1, Ranbp2, Ccdc138, Septin10, Sowahc, Dnajb12, Anapc16, Ascc1, Slc29a3, ENSMUSG00000112592, Unc5b, Sgpl1, Pald1, Eif4ebp2, Lrrc20, Sar1a, ENSMUSG00000112581, Tysnd1, Fam241b, Tspan15, Hk1,
Hk1os, Vps26a, Ddx50, Slc25a16, Hnrnph3, Pbld2, Herc4, ENSMUSG00000045391, Sirt1, ENSMUSG00000112267, Nrbf2, Egr2, Rhobtb1, A930033H14Rik, Cdk1, Ube2d1, Ipmk, Zwint, Gnaz, Rsph14, Rab36, Bcr, Snrpd3, Gucd1, Mif,
Mmp11, Chchd10, Zfp280b, Dip2a, Pcnt, Lss, Col6a2, Pcbp3, Slc19a1, Pofut2, Gm10941, Sumo3, Gm49325, Ube2g2, Pfkl, Gatd3a, Pwp2, Cstb, Hacl2, ENSMUSG00000112021, Plpp2, Mier2, Cdc34, Bsg, Gm25794,
Rnf126, Gm48495, Ptbp1, E130317F20Rik, Kiss1r, R3hdm4, Arid3a, Wdr18, Cnn2, Abca7, Polr2e, Gpx4, Sbno2, Stk11, Cbarp, Atp5f1d, Cirbp, Fam174c, Pwwp3a, Gamt, Dazap1, Rps15, Apc2, 2310011J03Rik, Pcsk4,
Reep6, Adamtsl5, Mbd3, ENSMUSG00000089228, Atp8b3, Klf16, Abhd17a, Gm29093, Adat3, Scamp4, Mob3a, Izumo4, Ap3d1, Dot1l, Oaz1, Sppl2b, Lsm7, Lmnb2, Gng7, Slc39a3, Sgta, Map2k2, Zbtb7a, Pias4, Dapk3,
Zfr2, Apba3, Mrpl54, Pip5k1c, Cactin, Hmg20b, Mfsd12, Fzr1, Gm16104, Mir1191b, Nfic, Celf5, Tle2, Gm15917, BC025920, Sirt6, Ankrd24, Glt8d2, Nfyb, Txnrd1, Slc41a2, Nopchap1, Nuak1, Gm47962, Tcp11l2,
Fhl4, Tmem263, Mterf2, Abtb3, Prdm4, Gm15990, Syn3, Hsp90b1, Ttc41, ENSMUSG00000092686, ENSMUSG00000054027, Gnptab, Arl1, Gm4925, Utp20, Scyl2, 1500026H17Rik, Ikbip, Apaf1, Slc25a3, Nedd1, Cdk17, Elk3, Lta4h, Usp44,
Ndufa12, Gm16155, Tmcc3, Cep83, Cep83os, Socs2, 5730420D15Rik, Mrpl42, Ube2n, Nudt4, Eea1, Btg1, Dcn, Atp2b1, Galnt4, Gm48768, Kitl, Cep290, Tmtc3, Alx1, Slc6a15, Ccdc59, Mettl25, Ppp1r12a, Syt1,
Csrp2, Zdhhc17, Osbpl8, Bbs10, Phlda1, Gm28592, Krr1, Glipr1, Rab21, ENSMUSG00000112301, Tmem19, Thap2, Zfc3h1, Rab3ip, ENSMUSG00000112627, Cct2, Yeats4, Gm48772, Cpsf6, Cpm, Mdm2, Slc35e3, Nup107, Rap1b, Saxo6,
Dyrk2, Cand1, Helb, Gm38289, 4921513I03Rik, Gm48202, Rassf3, Tbk1, Kics2, Rxylt1, Gm47582, Mon2, Usp15, ENSMUSG00000099088, Gm4129, Atp23, Ctdsp2, Eef1akmt3, Mettl1, Cdk4, Tspan31, A730063M14Rik, Os9, Arhgef25, Pip4k2c,
Dctn2, Mbd6, ENSMUSG00000092593, Mars1, ENSMUSG00000098057, Nxph4, Stat6, ENSMUSG00000040195, ENSMUSG00000087163, Prim1, Naca, Ptges3, Atp5f1b, Snord59a, ENSMUSG00000111947, Baz2a, Gls2, Stat2, Cs, Nabp2, Rnf41, Myl6, Myl6b, Gm29585, Rpl41,
Pa2g4, Erbb3, Suox, Rab5b, Cdk2, Pym1, Dnajc14, Ormdl2, Sarnp, Cd63, Bloc1s1, Gm25494, Drg1, Limk2, Smtn, Morc2a, Tug1, Slc35e4, Castor1, Lif, Ascc2, Nf2, Gas2l1, Ewsr1, Rhbdd3,
Xbp1, Ccdc117, Urgcp, Ube2d-ps, Dbnl, Ppia, H2az2, Snora9, Snhg15, Tbrg4, Tns3, Hus1, Upp1, Fignl1, Cobl, Fbxo48, Eldr, Ppp3r1, Etaa1, ENSMUSG00000086468, Spred2, Actr2, Cep68, Slc1a4, Sertad2,
Lgalsl, Gm12037, Peli1, Ugp2, Gm12043, Ehbp1, Gm12052, Cct4, Fam161a, Xpo1, Ahsa2, 1700030C12Rik, Gm47279, Sanbr, Pus10, Pex13, Papolg, ENSMUSG00000084769, Vrk2, ENSMUSG00000068314, Efemp1, Ppp4r3b, ENSMUSG00000086725, Ccdc88a, Rtn4,
Gm8098, Sptbn1, ENSMUSG00000085772, Rhbdf1, Sh3pxd2b, Ubtd2, Stk10, Fgf18, Ranbp17, Ccng1, Pttg1, Pwwp2a, Lsm11, Thg1l, Adam19, Trim7, Cdk2ap1rt, Zfp62, Mgat1, Mapk9, Tbc1d9b, Sqstm1, Mgat4b, Mir6919, Maml1,
Canx, Zfp2, Phykpl, N4bp3, D930048N14Rik, Trappc2b, Xtbd1, Ube2b, Cdkl3, Ppp2ca, ENSMUSG00000093006, Vdac1, Aff4, Uqcrq, Septin8, Kif3a, A430108G06Rik, Rad50, Mir7671, Irf1, Slc22a5, Slc22a4, P4ha2, Rapgef6, Cdc42se2,
Lyrm7, Anxa6, Gm2a, Atox1, G3bp1, Mfap3, Fam114a2, Sap30l, 2010001A14Rik, Larp1, Zfp672, ENSMUSG00000087347, Sh3bp5l, Rnf187, Trim17, H2ac25, H2bc26, ENSMUSG00000106175, Iba57, Guk1, Mrpl55, 2610507I01Rik, Arf1, Wnt9a, Snap47,
Jmjd4, Zfp867, Mprip, Cops3, Med9, Med9os, Pemt, 4930412M03Rik, Srebf1, Flii, Mief2, Mir5100, Top3a, Smcr8, Tmem11, Natd1, Map2k3, Map2k3os, Aldh3a2, Gm45605, Mapk7, Epn2, Ulk2, Adora2b, Zswim7,
Ttc19, Snord49b, Snord49a, 2410006H16Rik, Trim16, Tvp23b, ENSMUSG00000086677, Hs3st3b1, Elac2, Map2k4, Adprm, Sco1, Usp43, ENSMUSG00000055134, Mir6406, Myh10, Ndel1, Slc25a35, Borcs6, ENSMUSG00000072809, Per1, 9130213A22Rik, Chd3, Cyb5d1, Naa38,
Kdm6bos, Wrap53, Trp53, Mpdu1, Mir1934, Cd68, Tnfsfm13, Tnfsf12, Polr2a, Nlgn2, Tmem256, Kctd11, Pimreg, Txndc17, 4933427D14Rik, Gm57849, Med31, 4930563E22Rik, Xaf1, Mybbp1a, Zzef1, Cyb5d2, Cluh, Pafah1b1, Mettl16,
Sgsm2, Srr, Smg6, Dph1, Mir22hg, Mir22, Prpf8, Rilp, Mir3971, Inpp5k, Myo1c, Crk, Ywhae, Glod4, Mrm3, Cpd, Taok1, Phf12, Dhrs13, Dhrs13os, Flot2, Fam222b, Traf4, Rpl23a, ENSMUSG00000065676,
Unc119, Ift20, Tnfaip1, Tmem97, Nlk, Ksr1, ENSMUSG00000084969, Suz12, Crlf3, Rhot1, 5730455P16Rik, Psmd11, Cdk5r1, Myo1d, Ccl2, Cct6b, Zfp830, Pex12, Ap2b1, Heatr6, Synrg, Dusp14, Aatf, Mrm1, Dhrs11,
4930502E09Rik, Ggnbp2, Myo19, Pigw, Usp32, Appbp2, Appbp2os, Ppm1d, Bcas3, Brip1, Brip1os, Ints2, Med13, Rnft1, Vmp1, Ptrh2, Cltc, Dhx40, Hlf, Tom1l1, Nme2, Nme1, Nme1-nme2, Spag9, Tob1,
Luc7l3, Ankrd40, Spata20, Lrrc59, Xylt2, Gm11542, Col1a1, Itga3, Kat7, Gm11520, Spop, Igf2bp1, Gm29202, Snf8, Ube2z, Hoxb9, Hoxb6, Snx11, Nfe2l1, Sp2, Mrpl10, Lrrc46, Kpnb1, Npepps, Gm11592,
Arhgap23, ENSMUSG00000085586, ENSMUSG00000093004, Mllt6, Pcgf2, Pip4k2b, Mir8102, Cwc25, Snora21, Rpl23, Lasp1, Fbxo47, Gm11630, Fbxl20, Erbb2, Mien1, Gm12352, Gm22059, Thra, Nr1d1, Gm12359, Casc3, Wipf2, Cdc6, Rara,
Top2a, Smarce1, Krtap1-5, Krt19, Eif1, Jup, Fkbp10, P3h4, Acly, Dnajc7, Nkiras2, Rab5c, Ghdc, Cavin1, Atp6v0a1, Ezh1, Vps25, Coa3, Aoc3, Rundc1, Gm27029, Ptges3l, Rpl27, Ifi35, Tmem106a,
ENSMUSG00000065944, Etv4, Dusp3, Cfap97d1, Mpp2, Lsm12, Hdac5, Mir8101, Tmub2, Atxn7l3, Ubtf, Grn, Gpatch8, Fzd2, Dcakd, Hexim2, Map3k14, ENSMUSG00000078635, Gosr2, C130046K22Rik, Arf2, Kansl1, Cdc27, Myl4, Taco1,
ENSMUSG00000085255, Map3k3, Ddx42, Ccdc47, Ftsj3, Psmc5, Tex2, Polg2, Ddx5, Kpna2, Bptf, Nol11, Prkca, Cep112, Axin2, Amz2, Wipi1, Prkar1a, ENSMUSG00000087259, Cog1, Mtnap1, Vcf1, Cdc42ep4, Rpl38, Nherf1,
Nat9, Slc38a12, Fdxr, Cdr2l, Armc7, Nt5c, Jpt1, Sumo2, Gga3, Mrps7, Grb2, Tsen54, Caskin2, Recql5, Sap30bp, Wbp2, Fbf1, Acox1, Ten1, Exoc7, Sphk1, Sphkos, Ube2o, Rhbdf2, Snhg16,
Snord1c, Jmjd6, Mettl23, Mfsd11, Srsf2, Sec14l1, Septin9, Tnrc6c, Tmc6, Syngr2, Gm20708, Afmid, Tk1, Birc5, Socs3, Cyth1, Usp36, Engase, Cbx8, Cbx4, Mir1932, Rnf213, Endov, A930037H05Rik, Rptor,
Chmp6, Baiap2, Gm11767, Tepsin, Ndufaf8, Slc38a10, ENSMUSG00000085636, Reno1, Actg1, ENSMUSG00000093264, Mir6935, Mrpl12, P4hb, Arhgdia, ENSMUSG00000102881, Pcyt2, Gps1, Rfng, Fasn, Csnk1d, Narf, Rab40b, Fn3krp, Metrnl, Rab10os,
Rab10, Kif3c, Asxl2, 1110002L01Rik, Pomc, Cenpo, Ptrhd1, Itsn2, Gm3625, Sf3b6, Hs1bp3, Rhob, Laptm4a, Matn3, Rdh14, Smc6, Gen1, Mycn, Nbas, Trib2, ENSMUSG00000097580, Rock2, Slc66a3, Pdia6, Nol10,
ENSMUSG00000114024, ENSMUSG00000113093, Hpcal1, Gm49326, Cpsf3, ENSMUSG00000062352, Adam17, Gm49586, Ywhaq, Gm4419, Gm19196, Mboat2, 2900060N12Rik, Kidins220, ENSMUSG00000113774, Id2, Rnaseh1, Eipr1, Pxdn, Fam110c, Lamb1, Cbll1, Gm29541, Dus4l, Cog5,
Hbp1, Prkar2b, Ccdc71l, Nampt, Ahr, Gm48236, Bzw2, Ankmy2, Etv1, Arl4a, Arl4aos, Ifrd1, Gm7008, Mir1938, Dock4, Zfp277, Dnajb9, Mir5627, Prkd1, Heatr5a, Dtd2, Gm6218, Sptssa, Snx6, Mettl28,
Srp54a, Nfkbia, Ralgapa1, ENSMUSG00000046747, ENSMUSG00000092949, Brms1l, Mbip, Sec23a, Trappc6b, Pnn, Fbxo33, Gm527, Klhl28, Togaram1, Fkbp3, Mis18bp1, Lrr1, Mgat2, Rpl36al, Pole2, Gm47545, Klhdc2, ENSMUSG00000099250, ENSMUSG00000105145, ENSMUSG00000105398,
Arf6, ENSMUSG00000052673, Tmx1, Frmd6, ENSMUSG00000113900, Actr10, Timm9, 2700049A03Rik, Daam1, Jkamp, L3hypdh, Pcnx4, Dhrs7, Ppm1a, Six1, Mnat1, Gm33929, Gm11042, ENSMUSG00000113031, Wdr89, Mthfd1, Gm47525, Hspa2, 4930426I24Rik, Mir5135,
Plekhg3, Fntb, Churc1, Atp6v1d, Eif2s1, Plekhh1, Vti1b, Rdh11, Gm47766, Actn1, Susd6, Gm47941, Srsf5, ENSMUSG00000112880, Med6, Pcnx1, Dcaf4, Zfyve1, Psen1, Numb, Fam161b, Coq6, Aldh6a1, Lin52, Abcd4,
Isca2, Npc2, Ylpm1, Fos, Jdp2, Gm47863, Gpatch2l, Angel1, Irf2bpl, Cipc, Gstz1, Pomt2, Sptlc2, Gtf2a1, Sel1l, Zc3h14, Eml5, Ttc8, Foxn3, Efcab11, Tdp1, Gm10433, Gm48296, Calm1, Gm10432,
Ppp4r3a, D130020L05Rik, Atxn3, Rin3, Golga5, Ubr7, Gm20604, Gon7, Gm28051, Btbd7, Syne3, Atg2b, Gskip, Vrk1, Ccnk, Setd3, Ccdc85c, Cyp46a1, Eml1, Yy1, Gm34220, Slc25a29, Ppp2r5c, Dync1h1, Gm35558,
Wdr20, Gm26912, Zfp839, Tecpr2, Cinp, Ankrd9, Rcor1, Cdc42bpb, Tnfaip2, Eif5, Klc1, Zfyve21, Xrcc3, Ppp1r13b, Inf2, Siva1, Akt1, ENSMUSG00000103898, Cdca4, Btbd6, Pacs2, Zfp386, Esyt2, Gm48079, Ncapg2,
D430020J02Rik, Sp4, Gdi2, ENSMUSG00000053499, Gm47507, Pfkp, Wdr37, Gm48374, Idi1, Gm48574, Gtpbp4, Larp4b, Heatr1, Lgals8, Ero1b, B3galnt2, Tbce, Gli3, ENSMUSG00000097806, Inhba, Mplkip, Sugct, Yae1d1, Gm48778, Stard3nl,
Gm42683, Trim27, Zkscan3, Nkapl, H2ac14-ps, ENSMUSG00000105238, H2bc14, H4c18, ENSMUSG00000106440, Zfp184, Gm11280, Prss16, Gm11292, H2bc12, H2ac12, ENSMUSG00000104608, H2bc11, H2ac11, ENSMUSG00000105433, Zfp322a, Abt1, ENSMUSG00000113440, H4c8, Gm11335, H3c8,
H4c4, H2bc6, H1f4, ENSMUSG00000080741, H4c3, H1f2, H4c2, ENSMUSG00000075029, H4c1, H3c1, Gmnn, E2f3, Mboat1, Uqcrfs1, Dusp22, Foxc1, Serpinb1a, 1110046J04Rik, Serpinb6a, Nqo2, Ripk1, Tubb2b, Psmg4, Pxdc1, Gm15908,
Prpf4b, ENSMUSG00000113170, Rpp40, Gm48746, Nrn1, Gm47730, Gm29458, Rreb1, Ssr1, Riok1, Cage1, Snrnp48, Bloc1s5, Gm47400, Eef1e1, Slc35b3, ENSMUSG00000096932, Gm47061, Pak1ip1, A730081D07Rik, Tmem14c, Mak, Nedd9, Gm26877, Tmem170b,
Hivep1, Edn1, Tbc1d7, Gfod1, Nol7, Jarid2, Mylip, Fam8a1, Tpmt, Kdm1b, ENSMUSG00000097375, Gm37238, Ninj1, Ippk, Omd, Cenpp, Nol8, Fbxw17, Cks2, Gm26651, Diras2, Nfil3, Ror2, Sptlc1, Arl10,
Cltb, Faf2, Tspan17, Rab24, Mxd3, Grk6, Dbn1, Pdlim7, Ddx41, ENSMUSG00000114633, Fam193b, B4galt7, Smad5, ENSMUSG00000098328, ENSMUSG00000098614, ENSMUSG00000098732, Hnrnpk, Rmi1, Gm47918, ENSMUSG00000021557, ENSMUSG00000114526, Naa35, Tut7, ENSMUSG00000114354, Gas1,
Gm3325, ENSMUSG00000076246, Zfp935, Gm49359, Zfp934, Platr25, Gm5141, Gm47585, Ptch1, Zfp367, Gm47513, Slc71a2, Ptdss1, Mterf3, Zfp712, ENSMUSG00000114516, Zfp708, Tent4a, Ice1, Lpcat1, Slc12a7, Trip13, Brd9, Tppp, Gm15912,
Cast, Ell2, ENSMUSG00000114125, Arrdc3, ENSMUSG00000089827, 9330111N05Rik, Lysmd3, Polr3g, Mblac2, Cetn3, ENSMUSG00000097793, Tmem161b, A230107N01Rik, Ccnh, Rasa1, Edil3, ENSMUSG00000089940, Tmem167, Xrcc4, Rps23, Zcchc9, Msh3, Dhfr, Zfyve16, Tent2,
Arsb, Ap3b1, Gm9776, Tbca, Aggf1, F2rl1, F2r, Polk, Cert1, Gm48133, Gcnt4, Hexb, Arhgef28, Gm29501, Cenph, Pik3r1, Nln, Sgtb, Ppwd1, Cenpk, 3830408C21Rik, Zswim6, Smim15, Depdc1b, ENSMUSG00000090358,
Plk2, Gm15287, Slc38a9, Plpp1, Ccno, Mir449c, Cdc20b, Gpx8, Snx18, Mocs2, Nnt, ENSMUSG00000116207, 4833420G17Rik, Hmgcs1, Zbtb35, Flnb, Pdhb, Cep15, Gm49355, Il3ra, Gm48860, Top2b, Nr1d2, Rtraf, Ecd,
Fam149b, Anxa7, Ppp3cb, 1810062O18Rik, Usp54, ENSMUSG00000099966, Pofut4, Plau, Kat6b, Samd8, Gm32307, Zmiz1, Gm47920, Ppif, Anxa11, Dennd6a, Pde12, ENSMUSG00000096052, Mir7672, Tasor, Actr8, Pbrm1, Gnl3, Hacl1, Btd,
Gm49387, Ncoa4, Ghitm, Gnpnat1, Ddhd1, Mir5131, Cdkn3, Gm48933, Gmfb, Cgrrf1, ENSMUSG00000061510, Samd4, ENSMUSG00000115100, Gch1, Mapk1ip1l, ENSMUSG00000114977, Lgals3, Parp2, Rpph1, Tep1, Gm26782, Arhgef40, Hnrnpc, Mrpl52, Lrp10,
ENSMUSG00000115767, Haus4, Ajuba, 4931414P19Rik, Acin1, 1700123O20Rik, Pabpn1, Zfhx2, Ap1g2, Pck2, Dcaf11, ENSMUSG00000053588, Rnf31, Psme2, Ipo4, Gmpr2, Nedd8, Tinf2, Gm49067, Cpap, Parp4, Ift88, Il17d, Sap18, Mir3077,
Micu2, ENSMUSG00000097303, Cab39l, Setdb2, Nup58, Mtmr6, Sacs, Kpna3, Spryd7, Trim13, Dleu2, ENSMUSG00000097997, ENSMUSG00000098626, ENSMUSG00000102151, Rnaseh2b, Wdfy2, Mir8098, Ctsb, Fdft1, Pinx1, Hmbox1, Ints9, Elp3, Pbk, Trim35,
1700001G11Rik, Dpysl2, Gm5464, Bnip3l, Mir6950, R3hcc1, Chmp7, Tnfrsf10b, 9930012K11Rik, Pdlim2, Sorbs3, Polr3d, Mir320, Reep4, Nudt18, Rb1, Med4, Esd, Tpt1, Gm4285, Serp2, Kbtbd7, Wbp4, Diaph3, Tdrd3,
Klf5, Commd6, Cln5, Fbxl3, Tgds, Mbnl2, Rap2a, Farp1, Dock9, Ubac2, ENSMUSG00000102112, Rimoc1, Gm2093, Prkaa1, Ttc33, ENSMUSG00000087532, Ptger4, Dab2, Rictor, Osmr, Lifr, Cplane1, Nadk2, Amacr, Npr3,
Gm5144, Sub1, Mtmr12, Golph3, 1810049J17Rik, Drosha, 6030458C11Rik, Myo10, Zfp622, Ank, Otulinl, Trio, Dap, Marchf6, Gm32618, ENSMUSG00000088062, Mtdh, Rpl30, ENSMUSG00000115685, Osr2, Rnf19a, Pabpc1, Gm34529, Zfp706, Gm26766,
Rrm2b, ENSMUSG00000115249, Ubr5, Gm49312, Gm8705, Klf10, Azin1, Gm49077, Slc25a32, Dcaf13, ENSMUSG00000097232, Eif3e, Emc2, Gm10373, Tmem74, Utp23, Rad21, Dscc1, Col14a1, Gm49211, Has2, Tbc1d31, 9130401M01Rik, Atad2, Ntaq1,
Tmem65, Zfp572, Sqle, Washc5, Nsmce2, Trib1, ENSMUSG00000097493, Lratd2, ENSMUSG00000116498, Gm37947, Myc, ENSMUSG00000098308, Cyrib, Asap1, Ndrg1, ENSMUSG00000091412, St3gal1, Zfat, ENSMUSG00000093387, Ago2, Dennd3, ENSMUSG00000099958, Arc, Them6, Zfp41,
Mafa, Mroh6, Eef1d, Tigd5, Pycr3, Gfus, Zfp623, Zfp707, ENSMUSG00000116120, Sack1h, Iqank1, Scrib, Puf60, Nrbp2, ENSMUSG00000088128, Grina, Smpd5, Cyc1, Sharpin, Maf1, Hgh1, Hsf1, Bop1, Dgat1, Fbxl6,
Slc52a2, Adck5, Tonsl, Zftraf1, Kifc2, Ppp1r16a, Slc33a2, Lrrc14, Recql4, C030006K11Rik, Arhgap39, Zfp251, Zfp7, Gm49527, Rpl8, 1110038F14Rik, Rbfox2, Txn2, Ift27, Gm49694, Tst, Mpst, Gga1, Sh3bp1, Gm49510,
Nol12, H1f0, Gm49544, Gcat, Micall1, Pla2g6, Csnk1e, Kdelr3, Gtpbp1, Nptxr, ENSMUSG00000116125, Rpl3, ENSMUSG00000105167, Mief1, Rps19bp1, Tnrc6b, Adsl, Mrtfa, 4930483J18Rik, Xpnpep3, St13, Rbx1, Ep300, ENSMUSG00000080527, ENSMUSG00000103520,
L3mbtl2, Rangap1, Tef, Gm17597, Aco2, Phf5a, Polr3h, Xrcc6, Desi1, Ccdc134, Srebf2, Cenpm, Smdt1, Gm29019, Serhl, Rrp7a, Cyb5r3, Gm49463, Arfgap3, Bik, Tspo, Pnpla3, Mir6392, Samm50, Parvb,
Siral2, Fbln1, Cdpf1, Gramd4, Brd1, Creld2, Alg12, Pim3, Selenoo, Tubgcp6, Hdac10, Mapk11, Plxnb2, Sbf1, Ncaph2, Lmf2, Sco2, Chkb, ENSMUSG00000079242, Gm44502, Kif21a, Lrrk2, Gxylt1, Ano6, ENSMUSG00000097643,
Gm49173, 4833422M21Rik, Scaf11, Rapgef3, Snora2b, Cacnb3, Prkag1, Kmt2d, Gm49437, ENSMUSG00000116506, Rhebl1, Lmbr1l, Tuba1b, ENSMUSG00000116223, 4930578M01Rik, Tuba1c, C1ql4, Mcrs1, 1700120C14Rik, Prpf40b, Fmnl3, Tmbim6, Bcdin3d, Racgap1, Smarcd1,
Cox14, Cers5, Gm25897, Larp4, ENSMUSG00000100084, Dip2b, Letmd1, ENSMUSG00000097827, Tfcp2, Dazap2, ENSMUSG00000097093, Acvr1b, Gm49499, Krt86, Eif4b, Igfbp6, Zfp740, Itgb7, Rarg, Slc61a1, Espl1, Gm49479, Myg1, Sp1, Prr13,
Pcbp2, Map3k12, ENSMUSG00000052414, Atf7, Atp5mc2, Mir688, Calcoco1, Hoxc13, Itga5, Zfp174, Naa60, Gm20695, Crebbp, Adcy9, Glis2, Dnaja3, Cdip1, Glyr1, Ubn1, AU021092, Carhsp1, Hapstr1, Nubp1, Tvp23a, Clec16a,
Socs1, Snn, Txndc11, ENSMUSG00000076258, Zc3h7a, Snx29, Cpped1, Gm25276, A930007A09Rik, Rrn3, Ntan1, ENSMUSG00000099314, Mpv17l, Pdxdc1, Marf1, Mir484, Nde1, Cep20, Snai2, Prkdc, Mcm4, Mzt2, Cebpd, Spidr, Pkp2,
Dnm1l, Fgd4, Mapk1, Sdf2l1, Ccdc116, Ydjc, Hic2, Gm49573, Snap29, Pi4ka, Thap7, Gm49785, Ccdc74a, Klhl24, Abcc5, Dvl3, Gm16618, Ap2m1, Abcf3, Gm15760, Alg3, Eef1akmt4, Eef1ece2, Psmd2, Eif4g1,
Clcn2, Ephb3, Mir7680, Vps8, Tmem41a, Tra2b, Etv5, Fetub, Rfc4, ENSMUSG00000116733, St6gal1, Lpp, Gm22672, A230028O05Rik, Mb21d2, Opa1, Gm26569, 4632428C04Rik, Xxylt1, Acap2, Ppp1r2, ENSMUSG00000116617, ENSMUSG00000116793, Ncbp2, Ncbp2as2,
Senp5, Pak2, Pigx, Cep19, Wdr53, Fbxo45, Rnf168, Pcyt1a, Iqcg, Rpl35a, Osbpl11, Snx4, Heg1, Itgb5, Umps, ENSMUSG00000116840, Hacd2, Pdia5, Slc49a4, Wdr5b, Polq, Ndufb4, Gsk3b, Adprh, ENSMUSG00000097576,
Timmdc1, Arhgap31, B4galt4, 4932412D23Rik, Ccdc191, Qtrt2, Naa50, Atp6v1a, Usf3, Gtpbp8, Atg3, Slc35a5, Nectin3, Ift57, Cd47, ENSMUSG00000022639, Nfkbiz, Nxpe3, Pcnp, Senp7, Tfg, Tomm70a, Col8a1, Dcbld2, ENSMUSG00000086827,
Cldnd1, Riox2, Arl6, 4930547E14Rik, Nsun3, Arl13b, Zfp654, Cggbp1, Vgll3, Gbe1, Hspa13, Usp25, Gabpa, Atp5pf, Adamts1, Hemk2, Ltn1, Rwdd2b, Cct8, B130034C11Rik, Bach1, Tiam1, Sod1, Mis18a, Synj1,
Paxbp1, 4931406G06Rik, A930006K02Rik, Gm49626, Gm49625, Ifnar1, Son, Gart, Donson, Gm10785, Rcan1, Runx1, Cbr1, Morc3, ENSMUSG00000116927, Chaf1b, Prdm15, ENSMUSG00000023795, Tiam2, Tfb1m, 1700102H20Rik, Serac1, Gtf2h5, Dynlt1a, Dynlt1b,
Dynlt1c, Dynlt1f, Ezr, Rsph3b, Gm49719, ENSMUSG00000023809, Rsph3a, Gm1604a, Mpc1, Sft2d1, 4930506C21Rik, Gm49987, Qki, Prkn, Pacrg, Agpat4, Map3k4, 4732491K20Rik, Mrpl18, Tcp1, Wtap, Sod2, ENSMUSG00000085705, Afdn, Dact2,
Gm34510, Wdr27, 1600012H06Rik, Psmb1, Tbp, Rgmb, Riok2, Gm53028, Ppp2r1a, Gm49761, Zfp677, Zfp53, Zfp948, Zfp760, Zfp229, Zfp946, ENSMUSG00000098164, Zfp945, Zfp40, Hcfc1r1, Thoc6, Tnfrsf12a, Gm53023, Pkmyt1, Paqr4,
Flywch1, Gm16275, Srrm2, Elob, ENSMUSG00000117488, Kctd5, Pdpk1, Amdhd2, Ccnf, E4f1, Pgp, Pkd1, Tsc2, Nthl1, Zfp598, Noxo1, Gfer, Rps2, Snora64, Snora78, ENSMUSG00000090101, Msrb1, Spsb3, Nubp2, Mrps34,
Eme2, Mapk8ip3, Jpt2, Ift140, Cramp1, Unkl, Ube2i, Lmf1, Chtf18, Rpusd1, Stub1, Rhot2, Mcrip2, Mettl26, Rab40c, Rab11fip3, Decr2, Neurl1b, ENSMUSG00000118107, Dusp1, Gm50275, Atp6v0e, Bnip1, Phf1, Cuta,
Mir3083, Zbtb9, Gm50253, Itpr3, Uqcc2, Lemd2, Ppil1, Gm50068, Mtch1, ENSMUSG00000117575, Tbc1d22b, Tmem217, Tmem217b, Gm28052, Rnf8, ENSMUSG00000098374, ENSMUSG00000117376, Cmtr1, Gm50017, Zfand3, Gm50019, Wdr4, Gm50103, Pknox1, ENSMUSG00000093323
